Organism: Sus scrofa
Source: Gene Ontology annotations
Aspect: molecular function
Evidence codes: IBA biological aspect of ancestor; IEA electronic annotation; ISS sequence or structural similarity

Genes annotated directly (2):
- COMT (catechol-O-methyltransferase): enables, IEA; IBA; ISS
- TOMT: enables, IEA; IBA

GO term: catechol O-methyltransferase activity
Catalysis of the reaction: a catechol + S-adenosyl-L-methionine = a guaiacol + H+ + S-adenosyl-L-homocysteine. Acts on catechols and on catecholamines such as adrenaline or noradrenaline.
Identifier: GO:0016206
Parent terms: is a O-methyltransferase activity; is a S-adenosylmethionine-dependent methyltransferase activity
